Gene set: HOXA11-AS
Species: Homo sapiens
Database: Enrichr library lncHUB lncRNA Co-Expression
Set type: genes whose expression correlates most with the named gene across public RNA-seq samples
Resource: https://amp.pharm.mssm.edu/lnchub/

Genes (100):
PLPP1, ARFIP2, SPDEF, STEAP2, TRIM68, H2AJ, SPON2, MTREX, DHRS7, TRIM36, VIPR1, HOXB13, SERPINB6, LRRC26, PICK1, ZNF350, FBXO25, CHRNA2, PDE9A, FAAH, PPP3CA, PNPLA7, LENG9, RABEP2, LMAN1L,
PM20D2, HEBP2, OR51E2, GOLM1, ANO7, ZNF615, PABPC1L2A, CPNE4, ENTPD5, ADRB1, PRAC1, PGM3, CHRM1, STEAP1, RAB3B, CAB39L, TRPM8, TRPM4, HOXA11, ZNF761, ADPRM, BEND4, ACTL10, PABPC1L2B, CREB3L4,
NWD1, TMSB15A, PMEPA1, CAMKK2, TSPAN1, OAZ3, ERGIC1, HOXA13, NAAA, SGSM3, COQ6, TBPL1, SLC45A3, RWDD2A, YIPF1, ZNF613, ACP3, SLC30A4, STYK1, ARFGAP3, MIPEP, SLC44A4, PLPP6, STX19, SIM2,
TRPV6, KLK4, RNF41, NANS, FBXL8, NKX3-1, TXNDC16, ARHGAP6, RDH11, GLB1L2, PRAC2, NPDC1, PDLIM5, KLK3, TMEFF2, CANT1, TMEM210, C19orf48P, ABCC4, FOLH1, TESK2, MESP1, TMPRSS2, HOXA10, PIGH
